TANGO2-related metabolic encephalopathy and arrythmias
Homo sapiens, Alliance of Genome Resources disease annotations

A syndrome that is characterized by episodic metabolic degeneration affecting skeletal muscle, cardiac muscle, and the nervous system and that has material basis in homozygous or compound heterozygous mutation in the TANGO2 gene on chromosome 22q11.

Identifier: DOID:0081386
Synonyms: MECRCN; METABOLIC CRISES, RECURRENT, WITH RHABDOMYOLYSIS, CARDIAC ARRHYTHMIAS, AND NEURODEGENERATION; METABOLIC CRISES WITH RHABDOMYOLYSIS, CARDIAC ARRHYTHMIAS, AND NEURODEGENERATION; recurrent metabolic encephalomyopathic crises associated with rhabdomyolysis, cardiac arrhythmias, and neurodegeneration; RECURRENT METABOLIC ENCEPHALOMYOPATHIC CRISES-RHABDOMYOLYSIS-CARDIAC ARRHYTHMIA-INTELLECTUAL DISABILITY SYNDROME; Recurrent Metabolic Encephalomyopathic Crises with Rhabdomyolysis, Cardiac Arrhythmias, and Neurodegeneration
Parent terms: is a autosomal recessive disease; is a syndrome; is a neuroaxonal dystrophy; is a Cardiac Arrhythmias; is a Rhabdomyolysis; is a Metabolic Brain Diseases
Evidence codes: IAGP association of genotype and phenotype; IEA electronic annotation

Associated genes (1):
- TANGO2 (transport and golgi organization 2 homolog): implicated via orthology, IEA based on Tango2 (Dme) | implicated, IAGP
